Organism: Homo sapiens
Source: miEAA, miRBase Seed family mature

microRNAs (1):
- hsa-miR-1178-3p

microRNA set: UGCUCAC
